ZNF280A (zinc finger protein 280A)
Homo sapiens, ChEA3 tissue library, endocrine glands

Content: genes co-expressed with the factor in samples of this tissue

Co-expressed genes (300):
MCTP1, MAFG, RRAGC, GNPDA1, IL20, KLHL21, CRY1, CDK5R1, EPG5, CEP295NL, RP5-1049G16.4, ZBTB43, TNFSF9, AC091813.2, CEBPB, FKBP15, ADORA2B, GOLGA2P11, RP11-299H22.3, RNF103-CHMP3, RP11-18B3.2, ADNP2, SETP6, RP11-651J20.1, RP11-618P13.1,
RP11-299H22.4, RFPL4A, SQSTM1, SRP72P2, STX3, H1-6, AC073109.2, GADD45B, TMED7-TICAM2, ZNF670, YOD1, OR4N3P, SNAPC1, ST13P12, PRNP, SLC7A5P1, AC009303.3, AC171558.1, LONRF2P1, POTEM, PTPRR, FOLR3, HNRNPA3P9, IRS2, ETF1,
RP11-294C11.11, OR4F15, MPP3, GEM, GABRQ, RMND5A, RAB3B, LINC00431, TSC22D2, CBX5P1, C11orf87, RP11-69H14.9, ITPRIP, RNF103, RELT, GAD2, RP11-81B23.1, SGCZ, OR7E100P, CREBRF, VPS18, OR4N4, MAPK6, TAF4B, RP11-294C11.3,
RP11-983G14.5, FNIP1, RPL7P18, RP11-95M15.2, TP53TG5, CTD-2287O16.3, SMCR8, RP11-983G14.2, PATL1, SIRT1, TMPRSS11F, RP11-294C11.8, RP11-536L3.4, RPSAP52, NAP1L4P1, NFIL3, AC093616.4, OR4H6P, ARL14EPL, ULBP2, MID1, LRTM3, PLPP4, ZNF878, NGF,
ALX1, RP11-697E23.1, SH2D5, SNAI1, KITLG, AC004945.1, NF1P7, TMCC1P1, MIMS1, MMP3, SERTAD2, NR1D1, CTD-2540L5.9, RP11-294C11.7, PALM2AKAP2, MARK2P8, DUSP3, RNASEH1P1, OTUD3, LRRC8E, RP11-59E19.3, TNRC18P1, CEACAMP8, USP36, COLEC10,
SRFBP1, CCNT1, RP11-235P11.1, FEM1C, RP11-200A13.1, RP11-397P13.6, CTD-2102P23.1, CCT5P1, AC171558.2, KRT18P7, IL12A, RP11-294C11.1, CSN2, DLX2, SPMIP2, NLRP10, ZSWIM6, ZNF207, CHD1, SLC4A10, AC006355.3, ATG12, NAA11, VAC14, PRPF19P1,
FOXD1, CTD-2010I16.1, GPR150, ZNF335, RP11-737O24.3, IQCJ-SCHIP1, AC007919.18, TGIF2-RAB5IF, PAQR3, OSBPL8, ALOXE3, OR2H2, NCOA3, RBM15, MAGEB1, GPATCH3, IL13RA2, SP4, CTD-2083E4.5, RND3, SPANXB1, DEFB1, OR4Q1P, SUMO4, ATP13A3,
AMDHD2, PDE7B, BACH1, PYDC2, HCG4B, CTSA, LRRC37A15P, TRMT61A, ELK1, AC002075.3, MTND6P32, ZNF695, CPA4, DKK1, OR4F14P, CELF1, GJA9, LCORL, CSF2, RPS3P2, ADAM20, MTND5P26, ANKRD50, ADAM21, RP11-78F17.3,
RP11-529H22.1, ACTR3BP4, TXLNG, ZNF281, RP1-232L22__B.1, RP6-99M1.1, POLR3D, MEX3B, VENTXP5, AC010240.2, OCLM, RP11-201O14.1, TATDN1P1, ZNF299P, RPS19P6, S1PR3, RP11-393I2.2, ADAM20P3, RP11-328C8.2, ZNF35, UBTD2, ZNF654, KDSR, ENTPD7, AC068491.3,
ZNF296, ZNF57, RP11-635N19.2, RLF, PMAIP1, RP3-342P20.2, THAP1, KRT34, PPP1R15B, COX6A1P2, CBLIF, TRIML1, FTH1P15, CBL, AC133644.3, HAUS6P2, AC171558.3, PLEKHM1, RP11-341G5.2, SLC3A2, CCDC144NL, SOCS1, PHLDA2, CARD18, MAGEA3,
ABHD5, TARDBPP1, EIF3FP1, RP11-193H5.2, NIPAL4, ADM, LITAF, KLF7, PSMB3P2, PPP1R15A, SPATA25, CH17-260O16.1, RP11-575G13.2, FOXC2, DIPK2A, GJC1, CTBP2P8, AC139712.2, HIF1A, RPL18AP3, BCLAF1P1, SPRY4, BAGE2, GNA13, PI4K2A,
RP11-294C11.9, CEACAMP6, TPD52L3, SLC7A5P2, ZNF263, GULP1, MAGEA2, B3GNT5, RNF114, AC006486.9, CLDND1, SYT14P1, CEACAMP10, OR11J2P, DOK5, OSER1, PLEKHF2, E2F6P3, HIVEP1, ZSCAN20, GPR176, POU3F1, NF1P11, ANO3, CTB-75G16.1
